Organism: Mus musculus
Source: Gene Ontology annotations
Aspect: molecular function
Evidence codes: IBA biological aspect of ancestor; IDA direct assay; IEA electronic annotation; IMP mutant phenotype; ISO sequence orthology; ISS sequence or structural similarity

Genes annotated directly (3):
- Nmnat2: enables, IDA (part of 'de novo' NAD+ biosynthetic process from L-tryptophan) PMID:25423279; IMP (part of NAD+ biosynthetic process via the salvage pathway; occurs in cytosol) PMID:30909324; IMP PMID:38282024; IEA; 3 more
- Nmnat1: enables, IDA PMID:15381699; IEA; ISS; IBA; 1 more
- Nmnat3: enables, IEA; ISS; IBA; ISO

GO term: nicotinate-nucleotide adenylyltransferase activity
Catalysis of the reaction: nicotinate beta-D-ribonucleotide + ATP + H+ = deamido-NAD+ + diphosphate.
Identifier: GO:0004515
Synonyms: ATP:nicotinate-nucleotide adenylyltransferase activity
Parent terms: is a adenylyltransferase activity
